guanosine-3',5'-bis(diphosphate) 3'-diphosphatase activity
Drosophila melanogaster, Gene Ontology annotations

Catalysis of the reaction: guanosine 3',5'-bis(diphosphate) + H2O = diphosphate + GDP + H+.

Identifier: GO:0008893
Synonyms: guanosine-3',5'-bis(diphosphate) 3'-diphosphohydrolase activity; guanosine-3',5'-bis(diphosphate) 3'-pyrophosphohydrolase activity
Parent terms: is a diphosphoric monoester hydrolase activity
Aspect: molecular function
Evidence codes: IBA biological aspect of ancestor; IDA direct assay; IEA electronic annotation

Genes annotated directly (1):
- Mesh1 (Metazoan SpoT homolog-1): enables, IDA PMID:20818390; IEA; IBA
